Phenotype: mushroom body intrinsic neuron
Species: Drosophila melanogaster
Database: FlyBase phenotype annotations (phenotypic class, or the anatomical structure affected)
Description: An interneuron that innervates only the mushroom body.
Identifier: FBbt:00007484
Synonyms: MBIN
Parent terms: is a interneuron
Child terms with annotated genes: Kenyon cell (57)

Genes whose perturbation gives this phenotype (1):
- Fmr1 (Fragile X messenger ribonucleoprotein 1): Fmr1<Δ50M> PMID:18280750

Further genes annotated to more specific terms (56):
- Sema1a (Semaphorin 1a)
- Vps15 (Vacuolar protein sorting 15)
- Wnt5 (Wnt oncogene analog 5)
- drpr (draper)
- usp (ultraspiracle)
- Pi3K59F (Phosphatidylinositol 3-kinase 59F)
- GlyRS (Glycyl-tRNA synthetase)
- Mcm3 (Minichromosome maintenance 3)
- drosha (drosha)
- Nrg (Neuroglian)
- mbd (mushroom body deranged)
- CkIIbeta (Casein kinase II beta subunit)
- spt4 (spt4)
- tko (technical knockout)
- Uvrag (UV-resistance associated gene)
- chico (chico)
- amn (amnesiac)
- bun (bunched)
- Pen (Pendulin)
- CG9003 (uncharacterized protein)
- SkpA (SKP1-related A)
- ey (eyeless)
- ttk (tramtrack)
- Spt5 (Spt5)
- fuss (fussel)
- sd (scalloped)
- chic (chickadee)
- TrpRS (Tryptophanyl-tRNA synthetase)
- babo (baboon)
- AGO1 (Argonaute-1)
- Imp (IGF-II mRNA-binding protein)
- plum (plum)
- Hr51 (Hormone receptor 51)
- Dcr-1 (Dicer-1)
- mud (mushroom body defect)
- mbm (mushroom body miniature)
- Atg6 (Autophagy-related 6)
- Pgam5 (Phosphoglycerate mutase 5)
- Nmnat (Nicotinamide mononucleotide adenylyltransferase)
- orion (orion)
- mbt (mushroom bodies tiny)
- Strip (Striatin interacting protein)
- bsk (basket)
- mamo (maternal gene required for meiosis)
- Dscam1 (Down syndrome cell adhesion molecule 1)
- Cdk5alpha (Cdk5 activator-like protein)
- FoxP (Forkhead box P)
- Mkk4 (MAP kinase kinase 4)
- Atx2 (Ataxin-2)
- ftz-f1 (ftz transcription factor 1)
- hep (hemipterous)
- Hr39 (Hormone receptor-like in 39)
- Cul1 (Cullin 1)
- ph-p (polyhomeotic proximal)
- slmb (supernumerary limbs)
- pasha (partner of drosha)
